# Abnormal Inner Cell Mass Morphology MP:0002718

Organism: Mus musculus
Source: Enrichr library MGI Mammalian Phenotype Level 4 2024
Set type: genes associated with a phenotype
Resource: http://www.informatics.jax.org/

Genes (47):
Ube2i Klf5 Exosc2 Sall4 Cops2 Aurka Trim59 Cdk12 Zc3h4 Taf10 Aurkb Uba3 Zfp830 Hnf1b Smarcc1 Gmnn Fbxo5 Mybl2 Ect2 Zpr1 Cdc25a Serpinb5 Ahctf1 Cops3 Lonp1
Mcm10 Kansl3 Rbbp4 Itgb1 Atp6v0c Dad1 Arpc3 Taf5 Cnot3 Egfr Nanog Pdcd2 Pikfyve Tgs1 Nusap1 Ctnnb1 H2az1 Chd8 Dmbt1 Dut Mcrs1 Ndufa13
